ZHX3 (zinc fingers and homeoboxes 3)
Homo sapiens, ChEA3 tissue library, heart

Content: genes co-expressed with the factor in samples of this tissue

Co-expressed genes (300):
NXPE3, TK2, STXBP5, CYP2U1, PIGB, SETD7, PLEKHM1, BCAR3, LMO7, PRR16, CD59, NACC2, SUSD6, SNX9, CYLD, DYNC1LI2, SNX19, DHX29, TBC1D2B, RAB11FIP5, EGFR, PCDHGA12, IL10RB, GRAMD2B, PPP3CC,
APBB2, DENND2B, SP100, NOMO2, PLA2R1, KCTD18, LINC02693, LARP6, GLIS3, PID1, RAB29, TRIM4, TEP1, WASHC5, ITPRIPL2, ANKFY1, TECPR2, FAS, AMFR, SLC35F6, ATOSA, ALPK1, DPYD, FAM120A, HSPA12A,
TRIM38, SP110, CALHM5, BHMT2, EPAS1, L3HYPDH, PCDHGB5, ERAP1, MFSD1, SYNE3, IFNAR1, MPRIP, MAP1A, TAB3, INMT, PCYOX1, SMARCA2, WDR81, LONP2, MAN2B2, POFUT1, C6orf89, TGOLN2, PPFIA1, RPS6KA2,
LNX1, TEX261, RIC1, BTN3A3, COL4A3, SGMS2, IGFBP7, ZNFX1, DEPTOR, POLK, STARD13, RETSAT, LRRC37A16P, MMAA, CARD6, MON1B, TMEM63A, ATL3, RPTOR, MVP, TAP1, MIA3, SAMD8, SEC22C, BICD2,
JHY, AKR1C3, FAM168A, LTBR, TXNDC11, PPP2R5B, SARM1, NMNAT1, TANGO6, GOLGA8R, PDGFRB, USP53, NALCN, SUN2, ATP6V0A1, SCARB2, DNM1P46, AKR1C2, TNFAIP1, ELMO2, PODN, NFIX, RP11-568K15.1, ABHD14B, NOMO1,
TAPBP, EHD2, TEX2, RP11-438J1.1, CNST, STEAP3, ZNF773, HTR7P1, ABHD15, ANXA7, TBC1D20, NEGR1, CHST12, CLIP4, LY96, ZRANB1, MDM2, RNF13, PRRX1, CDH13, PCDHGA4, RNF185, WSB2, ATP2C1, SIDT2,
GOLGA2, OSBPL6, MFAP3L, PRKG1, ZFYVE28, MED18, SLC35G2, PML, FKBP9, CEP104, ATP10D, BLTP2, ARAP2, RAB3GAP1, ZNF774, MYO1C, GIT2, NPAS2, TLR6, RNASEL, ZNF699, EEF2K, FGF7, TLR1, ACO1,
PDE12, CHST3, EPS8, CARINH, FBXL18, FKBP15, EOGT, ESYT2, CAMK2G, CLIP1, CCDC32, HEATR5A, IRAK4, KLHL18, TMEM43, FAM220A, SLC9A9, ZNF674, RASGRF2, TRIM35, GPR137B, ATRN, RUNX2, TMBIM1, DFFB,
MTO1, ABCB8, GLTP, KLHL5, CTNS, KIF13B, ZSWIM8, SLC25A16, ELOA, MAN2A2, ZNF79, SH3D19, LIPA, ITGAV, EHBP1, CYTH3, FILIP1L, CRK, CTD-2245F17.3, NPR2, PURA, SPTY2D1, NIPAL2, PARP4, SHQ1,
BCL2L13, ACVR1, VSTM4, CENPBD2P, HFE, ZNF563, LAMP2, PALM2AKAP2, PPARG, FBXO25, BLZF1, ZDHHC5, LL22NC03-80A10.6, AMMECR1L, SNX33, MFAP3, PLBD2, GDE1, RMDN2, TMEM229B, DYNC1H1, TRAPPC10, MAST3, USP40, KLHL36,
RAB30, CTC-559E9.6, JADE2, LDLRAP1, TTC7A, PRDM4, GALNT2, TMEM131, TMEM192, ZNF470, BORCS5, KIRREL3, IDS, ARHGAP21, BCLAF3, DTD2, HEXA, CATSPERE, ZBTB20, NRP1, CYP4V2, SLC12A4, RP11-494K3.2, STAT2, AC136289.1,
BACE1, FGF14, CMAHP, DDR2, GLT8D2, MCPH1, ZNF37A, CYB561D1, FBXW10, DUSP18, EIF2AK3, IMPDH1, STARD5, ANXA4, COL4A4, HEG1, RPS18P9, ZSCAN20, TRPV2, BHLHE41, PDPK1, SLC9A7, MBP, MARCHF8, SFXN3
